aldose 1-epimerase activity
Bos taurus, Gene Ontology annotations

Catalysis of the reaction: alpha-D-glucose = beta-D-glucose. Also acts on L-arabinose, D-xylose, D-galactose, maltose and lactose.

Identifier: GO:0004034
Parent terms: is a racemase and epimerase activity, acting on carbohydrates and derivatives
Aspect: molecular function
Evidence codes: IBA biological aspect of ancestor; IEA electronic annotation; ISS sequence or structural similarity

Genes annotated directly (1):
- GALM (galactose mutarotase): enables, IEA; ISS; IBA
